syndromic X-linked intellectual disability 5
Xenopus tropicalis, Alliance of Genome Resources disease annotations

A syndromic X-linked intellectual disability characterized by intellectual disability and variable features including choreoathetosis, hydrocephalus, Dandy-Walker malformation, seizures, and iron or calcium deposition in the brain that has material basis in mutation in the AP1S2 gene on chromosome Xp22.

Identifier: DOID:0060800
Synonyms: Dandy-Walker malformation with mental retardation, basal ganglia disease, and seizures; Fried syndrome; mental retardation, X-linked 59; mental retardation, X-linked syndromic 21; mental retardation, X-linked syndromic 5; mental retardation, X-linked syndromic, Fried type
Parent terms: is a syndromic X-linked intellectual disability; is a X-linked recessive disease; is a visual epilepsy; is a Dandy-Walker syndrome; is a basal ganglia disease
Evidence codes: IEA electronic annotation

Associated genes (1):
- ap1s2 (adaptor related protein complex 1 subunit sigma 2): implicated via orthology, IEA based on AP1S2 (Hsa), Ap1s2 (Mmu)
